GO term: regulation of signal transduction by p53 class mediator
Species: Macaca mulatta
Database: Gene Ontology annotations
Description: Any process that modulates the frequency, rate or extent of signal transduction by p53 class mediator.
Identifier: GO:1901796
Parent terms: is a regulation of intracellular signal transduction
Regulates: regulates signal transduction by p53 class mediator
Child terms with annotated genes: regulation of DNA damage response, signal transduction by p53 class mediator (27); negative regulation of signal transduction by p53 class mediator (30); positive regulation of signal transduction by p53 class mediator (26); regulation of intrinsic apoptotic signaling pathway by p53 class mediator (20)
Aspect: biological process
Evidence codes: IEA electronic annotation

Genes annotated directly: involved in, IEA (6):
- RPF2 (ribosome production factor 2 homolog)
- PAK1IP1 (PAK1 interacting protein 1)
- RPL5 (ribosomal protein L5)
- BOP1 (BOP1 ribosomal biogenesis factor)
- RRS1 (ribosome biogenesis regulator 1 homolog)
- NOP53 (NOP53 ribosome biogenesis factor)

Further genes annotated to more specific terms (58):
- MLXIPL (MLX interacting protein like)
- AK6 (adenylate kinase 6)
- PRKN (parkin RBR E3 ubiquitin protein ligase)
- PLA2R1 (phospholipase A2 receptor 1)
- ZNHIT1 (zinc finger HIT-type containing 1)
- SPRED1 (sprouty related EVH1 domain containing 1)
- MYC (MYC proto-oncogene, bHLH transcription factor)
- TAF3 (TATA-box binding protein associated factor 3)
- MSX1 (msh homeobox 1)
- TP53BP1 (tumor protein p53 binding protein 1)
- ATAD5 (ATPase family AAA domain containing 5)
- PML (PML nuclear body scaffold)
- RPS15 (ribosomal protein S15)
- RFFL (ring finger and FYVE like domain containing E3 ubiquitin protein ligase)
- EEF1E1 (eukaryotic translation elongation factor 1 epsilon 1)
- SOX4 (SRY-box transcription factor 4)
- TAF9B (TATA-box binding protein associated factor 9b)
- MARCHF7 (membrane associated ring-CH-type finger 7)
- ATM (ATM serine/threonine kinase)
- SIRT1 (sirtuin 1)
- MDM2 (MDM2 proto-oncogene)
- BCL2L12 (BCL2 like 12)
- ANKRD1 (ankyrin repeat domain 1)
- TRIAP1 (TP53 regulated inhibitor of apoptosis 1)
- CDK5RAP3 (CDK5 regulatory subunit associated protein 3)
- CD74 (CD74 molecule)
- SNAI2 (snail family transcriptional repressor 2)
- TAF1 (TATA-box binding protein associated factor 1)
- CD44 (CD44 molecule)
- SMARCA4 (SWI/SNF related, matrix associated, actin dependent regulator of chromatin, subfamily a, member 4)
- AARS1 (alanyl-tRNA synthetase 1)
- PYHIN1 (pyrin and HIN domain family member 1)
- RNF34 (ring finger protein 34)
- ATR (ATR serine/threonine kinase)
- SNAI1 (snail family transcriptional repressor 1)
- TAF9 (TATA-box binding protein associated factor 9)
- MORN3 (MORN repeat containing 3)
- COPS3 (COP9 signalosome subunit 3)
- DVL2 (dishevelled segment polarity protein 2)
- PPEF1 (protein phosphatase with EF-hand domain 1)
- HEXIM1 (HEXIM P-TEFb complex subunit 1)
- DYRK3 (dual specificity tyrosine phosphorylation regulated kinase 3)
- RPS20 (ribosomal protein S20)
- RAD51D (RAD51 paralog D)
- MDM4 (MDM4 regulator of p53)
- RAD54B (RAD54 homolog B)
- DDX5 (DEAD-box helicase 5)
- KAT5 (lysine acetyltransferase 5)
- SMYD2 (SET and MYND domain containing 2)
- PDCD5 (programmed cell death 5)
- RPL26 (ribosomal protein L26)
- SPRED2 (sprouty related EVH1 domain containing 2)
- KDM1A (lysine demethylase 1A)
- CHD5 (chromodomain helicase DNA binding protein 5)
- KMT5A (lysine methyltransferase 5A)
- ZNF385A (zinc finger protein 385A)
- ING4 (inhibitor of growth family member 4)
- PSMD10 (proteasome 26S subunit, non-ATPase 10)
